RIP-mediated NFkB activation via ZBP1
Homo sapiens, miEAA, miRPathDB Reactome mature

microRNAs (2):
hsa-miR-365a-3p, hsa-miR-708-5p
